5-aminolevulinic acid import across plasma membrane
Macaca mulatta, Gene Ontology annotations

The directed movement of 5-aminolevulinic acid from outside of a cell, across the plasma membrane and into the cytosol.

Identifier: GO:0140484
Parent terms: is a monocarboxylic acid transport; is a nitrogen compound transport; is a amino acid import across plasma membrane; is a carboxylic acid transmembrane transport
Aspect: biological process
Evidence codes: IEA electronic annotation

Genes annotated directly (1):
- TSPO2 (translocator protein 2): involved in, IEA
